Gene list: MFE-280
Species: Homo sapiens
Database: Harmonizome dataset COSMIC Cell Line Gene CNV Profiles
Set type: cell line
Association: gene-cell line associations by copy number variation of gene across cell lines
Measurement: copy number variation by microarray

High copy number (698):
FAM229B, MATN1, LOC647859, CDK7, IL1RN, SLC60A2, ZNG1B, REV3L, PMCHL2, MIR4420, TRAF3IP2, GUSBP9, CCDC125, SMN2, LAPTM5, MCCC2, SMN1, BDP1, RAD17, LOC441081, SLC16A10, GUSBP15, LAMA4, SERF1A, TUBE1,
OCLN, GTF2H2B, MARVELD2, SDC3, TRAF3IP2-AS1, CCN6, TAF9, GTF2H2, MATN1-AS1, RFPL4B, FYN, FOXD4L1, ARPC3, PPTC7, MYL6B, RPS26, RAD54L, RAB5B, PYM1, RNASEK-C17orf49, GPN3, BCL6B, SLC9A9-AS1, ERBB3, TRIM42,
IKZF4, MYL6, HSPBAP1, PA2G4, MIR497, DGKA, LOC100506713, PUM1, PIK3R3, UQCRH, DLG4, PSD4, CDK2, ATP2A2, ASGR1, LURAP1, PMEL, VPS29, ALOX12, ESYT1, SNORD103C, ZC3H10, FAM216A, NSUN4, LRRC41,
ASGR2, SLC49A4, IFT81, SUOX, POMGNT1, RPL41, RAD9B, SNORD103A, CLSTN2, RNF41, PAX8, SMARCC2, SLC16A11, CLEC10A, ANAPC7, SLC16A13, TSPAN1, MIR497HG, XRN1, ZNF581, RBP1, EPN1, SSC5D, ZNF580, FIZ1,
ZNF865, RBP2, SBK2, QRSL1, SLC9A9, ZNF579, ZNF784, NMNAT3, U2AF2, CHST2, GK5, DIPK2A, CCDC106, ZNF524, LOC643441, RTN4IP1, LOC100289361, PAQR9, ZIC4, TRPC1, U2SURP, ZIC1, GFOD1, MTRES1, ATR,
LBH, OFCC1, PCOLCE2, LOC100422737, TFDP2, PLS1, RFPL4AL1, LRIG2, NLRP4, RFPL4A, NLRP9, NLRP11, LOC100507389, YPEL5, CRYBG1, COPB2, ITGA3, FOXL2, RAB34, PLSCR5, SNORD42A, SNORD42B, LOC284080, NEK8, TMEM92,
HLTF, PPP1R9B, ARHGEF26, PDK2, MRPS22, SNORD4B, MME, DHX36, SGCA, TRAF4, COL1A1, SNORD4A, LOC149950, CD83, PRR23C, TM4SF18, HPS3, PISRT1, LOC100506207, RANBP9, GYG1, CP, RPL23A, HLTF-AS1, SAMD14,
CPA3, TLCD1, H1-9P, DLX4, PRR23B, HULC, BPESC1, RNF182, CPB1, MCUR1, PROCA1, NOL7, FLJ45513, PRR23A, SIRT5, AGTR1, DLX3, BLTP2, LOC100507537, SLC35B3, TM4SF1, C20orf203, MIR4732, SPAG5, FLOT2,
FOXN1, PLOD2, MIR144, SDF2, LINC02877, FGFR2, TBC1D7, FAM117A, PLSCR4, ALDOC, UNC119, ERAL1, SEZ6, SPAG5-AS1, ARHGEF26-AS1, PLSCR1, TAC4, FAM222B, PIK3CB, DHRS13, MIR451B, SUPT6H, KAT7, GPR149, RSKR,
SLAMF1, DSN1, PLSCR2, LOC100130357, MIR451A, PIGS, TM4SF4, CD84, SLA2, RAB5IF, PHF12, NDRG3, TGIF2-RAB5IF, LOC646903, ASXL1, TGIF2, PLCH1, KRTDAP, SLAMF6, WWTR1, TLDC2, MYL9, MISO1, ANKUB1, MROH8,
SAMHD1, WWTR1-AS1, RBL1, RAP2B, RNF13, COMMD2, PFN2, MTCL2, KIF3B, LOC100506469, FAM187B, GHRH, PLAGL2, SLC33A1, POFUT1, FFAR2, LOC100128682, TMEM254-AS1, HOXB2, HOXB1, LGI4, USF2, SFTPD, FXYD1, FXYD3,
FXYD5, SERP1, TMEM147, TSC22D2, EIF2A, FXYD7, CD22, P2RY1, P2RY13, HAMP, MIR5196, P2RY12, RPN2, TM9SF4, SCN1B, IGSF10, SKAP1, MIR5186, LSR, FFAR1, MANBAL, MBL1P, TSPYL3, HCK, SIAH2,
GPR87, SBSN, DMKN, GMPS, HPN, KCNAB1-AS2, ATP4A, CLRN1, HOXB-AS1, LOC100288974, TMEM254, CLRN1-AS1, SELENOT, DLGAP4, GPR171, RARRES1, GAPDHS, MAG, GRAMD1A, MED12L, HPN-AS1, P2RY14, GFM1, FAAP24, PLAC9,
KCNAB1-AS1, TIPARP-AS1, LINC00857, MIR3919, AAR2, TMEM14EP, SLC7A10, RHPN2, LSM14A, SSR3, GPI, GARRE1, TRA2B, ZNF792, LRP3, KCNAB1, NMRAL2P, LXN, TIPARP, ETV5, WDR88, LINC00886, EPB41L1, PDCD2L, AADACL2,
ANXA11, SRC, LOC101243545, MLF1, PA2G4P4, GPATCH1, SPTSSB, NORAD, LIPH, SCGB1B2P, UBA2, B3GALNT1, LINC00880, LINC00881, SCGB2B2, MIR15B, SENP2, CHST8, KCTD15, SCHIP1, ZNF302, MBNL1-AS1, PTX3, SCAND1, CEP89,
ZNF181, RSRC1, WTIP, ZNF599, CCNL1, LINC00904, PHF20, IGF2BP2, ZNF30, MIR16-2, TMEM41A, IL12A, CNBD2, SCGB2B3P, NMD3, IFT80, SPTBN4, SHOX2, C3orf80, IGF2BP2-AS1, MBNL1, SUCNR1, LEKR1, TRIM59, SMC4,
OTOL1, LOC400685, LOC100505835, NNAT, MSL1, SLC66A1LP, PEPD, RGS9BP, EHHADH, SCARNA7, BLCAP, ARL14, LRRC37A11P, ANKRD27, PDCD5, LINC00906, VEPH1, ZNF507, KPNA4, BLVRB, CEBPA, TDRD12, LOC400684, MAP3K13, FBXO47,
CEBPA-DT, DPY19L3, SLC7A9, PPM1L, CEBPG, EHHADH-AS1, NUDT19, HIPK4, MIR641, C19orf47, C3orf70, LOC100131347, CASC3, SERTAD1, SERTAD3, PLD3, PRX, OPA1-AS1, ARL5C, OPA1, MAP3K10, CCNP, AKT2, TTC9B, VPS8,
UQCRFS1, NCEH1, NR1D1, LINC03103, ATP13A5, ATP13A4, MGC2889, MCCC1, ECT2, PLAAT1, ZNF780B, ZNF780A, PLXDC1, GHSR, TNFSF10, EID2, RPL19, ATP11B, RPL22L1, RPS16, PAF1, STAC2, PLEKHG2, MED29, MIR4530,
CACNB1, SELENOV, TSHZ3, SPATA16, LGALS13, LEUTX, ZFP36, SUPT5H, TIMM50, EID2B, EIF5A2, ZNF546, DLL3, SAMD4B, DCUN1D1, FCGBP, DYRK1B, FBL, PSMC4, CLDN11, NLGN1, CLC, ACTL6A, THRA, SLC7A14,
LGALS16, NDUFB5, LGALS17A, USP13, ZNF536, MRPL47, LGALS14, LOC100129935, PLEKHF1, SKIL, SLC2A2, LOC100128164, POP4, PEX5L, TUFT1, ZNF639, GNB4, GPR160, MFN1, PRKCI, TNIK, CGN, SEC62, MIR569, KCNMB3,
MIR554, CSF3, PSMD3, FBXL20, CCDC39, FLJ46066, C19orf12, FXR1, MED24, PHC3, DNAJC19, SAMD7, LINC00578, ZMAT3, RFX5, MED1, TTC14, SELENBP1, SNORD124, TMOD4, PI4KB, KCNMB2, PIK3CA, LRRIQ4, LRRC31,
LRRC34, VSTM2B, PIP5K1A, POGZ, PSMD4, ZNF687, LOC284395, PSMB4, VPS72, TERC, ACTRT3, MYNN, URI1, CCNE1, CBLN4, GSDMA, LRRC3C, ORMDL3, GSDMB, DOK5, CDK12, PFDN4, ZPBP2, NEUROD2, PPP1R1B,
STARD3, PNMT, TCAP, GRB7, PGAP3, MIEN1, ERBB2, MIR4728, IKZF3, LINC00861, GTF2H2C, LOC100272216, GUSBP3, THBS2, NAIP, SMA4, JAK1, MIR3671, MIR101-1, FAM151A, ACOT11, TTC4, MROH7, TREH, TTC22,
IFT46, ARCN1, PARS2, KMT2A, PHLDB1, CIMAP2, DHCR24, TTC36, TMEM25, FFAR3, CUX1, ADK, JARID2, DTNBP1, PYDC2, CCDC50, KAT6B, TSPAN14, DUSP13B, COMTD1, SH2D4B, PRXL2A, VDAC2, PHACTR1, DUSP29,
SAMD8, EPN2-AS1, ALDH3A1, EPN2-IT1, SLC47A2, UTS2B, IQCJ, MAT1A, MFSD1, DYDC1, SPECC1, ULK2, AKAP10, EPN2, RNF112, B9D1, MIR1180, MFAP4, MAPK7, OSTN, FCGR1CP, DYDC2, SNORA59A, SLC47A1, GMNC,
SNAR-I, ALDH3A2, IQCJ-SCHIP1, SST, LOC100131635, MIR548H2, BCL6, RTP2, AADAC, MIR944, CLDN16, TPRG1-AS2, CLDN1, TMEM207, IL1RAP, P3H2, PPIAL4F, LOC388692, LOC645166, TP63, TPRG1, LPP-AS2, FLJ42393, MB21D2, LPP,
TMEM212, PLD1, FNDC3B, FGF12, NAALADL2-AS3, MIR4789, NAALADL2, SI, BCHE, SERPINI2, SLITRK3, TBL1XR1, ZBBX, SOX2, GOLIM4, SERPINI1, PDCD10, WDR49, SOX2-OT, MIR551B, EGFEM1P, MECOM, POU5F1B

Low copy number (13):
- PLEKHG1 (pleckstrin homology and RhoGEF domain containing G1)
- TUSC7 (tumor suppressor candidate 7)
- ZNF860 (zinc finger protein 860)
- OSBPL10 (oxysterol binding protein like 10)
- TNRC18 (trinucleotide repeat containing 18)
- RERE (arginine-glutamic acid dipeptide repeats)
- RB1-DT (RB1 divergent transcript)
- RCBTB2 (RCC1 and BTB domain containing protein 2)
- LPAR6 (lysophosphatidic acid receptor 6)
- OR52N5 (olfactory receptor family 52 subfamily N member 5)
- RB1 (RB transcriptional corepressor 1)
- DMD (dystrophin)
- OR52N1 (olfactory receptor family 52 subfamily N member 1)
